# aortic aneurysm, familial thoracic 7

Organism: Homo sapiens
Source: GenCC gene-disease validity submissions

Genes (1):
- MYLK (myosin light chain kinase): moderate (autosomal dominant, Ambry Genetics); strong (autosomal dominant, Labcorp Genetics (formerly Invitae)) PMID:11096123 PMID:21055718

Identifier: MONDO:0013418
